# Abnormality of the musculature

Organism: Homo sapiens
Source: Enrichr library DisGeNET
Set type: genes associated with a disease
Resource: https://www.disgenet.org

Genes (18):
- APC (APC regulator of Wnt signaling pathway)
- CTNNB1 (catenin beta 1)
- FH (fumarate hydratase)
- FOXC2 (forkhead box C2)
- GNAS (GNAS complex locus)
- KRIT1 (KRIT1 ankyrin repeat containing)
- KYNU (kynureninase)
- MYH8 (myosin heavy chain 8)
- NOTCH3 (notch receptor 3)
- ORAI1 (ORAI calcium release-activated calcium modulator 1)
- PDGFRB (platelet derived growth factor receptor beta)
- PPARG (peroxisome proliferator activated receptor gamma)
- PPP1R3A (protein phosphatase 1 regulatory subunit 3A)
- SCN9A (sodium voltage-gated channel alpha subunit 9)
- SPINK5 (serine peptidase inhibitor Kazal type 5)
- STIM1 (stromal interaction molecule 1)
- UPF3B (UPF3B regulator of nonsense mediated mRNA decay)
- WAS (WASP actin nucleation promoting factor)
